# MXI1 (MAX interactor 1, dimerization protein)

Organism: Homo sapiens
Source: ChEA3 tissue library, retina
Content: genes co-expressed with the factor in samples of this tissue

Co-expressed genes (300):
BNIP3L, DNAJC27, GOLGA1, ZNF33A, BICRAL, PIP5K1B, RASGRP1, NCOA1, DHRS7, DPF3, CFAP96, ANAPC16, DIRAS2, ING1, DEFB119, AP3M2, FAM222A, PWWP2A, AGAP1, FEM1C, SYT1, ENO2, FAM234B, HEY2, SEC24B,
SNX10, KCNIP2, CNRIP1, VTN, SMAP2, POU6F1, CDIPTOSP, TSPAN7, AKNA, SNAP25, BSPRY, ASB8, UBE2QL1, AFF2, FBXO16, ID2, KAT2B, NAPB, FAAH2, YPEL3, NEUROD1, CAMTA1, LNPK, HIPK1, SESN1,
RORA, NIM1K, PDCD4, TRAC, BBS4, CTBP2, KAT6A, CDK5R2, CEP120, PHF1, ARHGAP32, BEX5, MT3, PCARE, TCEAL2, SELENOK, GIGYF2, RCVRN, SLU7, HERPUD2, GABARAPL2, NGRN, AKAP8L, GABRG3, NEURL1,
NRTN, RERE, MAK, SH3GL2, PROM1, ARL3, SLC35F1, BICDL1, TRAJ49, JAKMIP1, RAB18, AMPH, HK2, CIPC, ANKRD33, GABRR3, WAC, TRIM23, CASZ1, FOXO3, DNAJC18, HTR5A, FAM161B, ZNF385B, PAIP2B,
ZNF34, RIMKLA, TERF2IP, RP11-404G16.2, FAM120B, RDH8, SLC1A7, ZNF875, CYTH1, SNAP91, PTPRN2, JMJD1C, AKAP11, MRFAP1L1, ELMOD1, PHC3, MADD, ABLIM2, SLC2A3, PRCD, PHYHIPL, SETD2, PLEKHB1, TLCD3B, BBOF1,
NCOA2, MTUS1, CLEC4GP1, KLHL8, WASF3, ZNF510, COBLL1, TMCC1, GNAZ, OR13J1, GNB5, BCL2L2, SPATA6, ADCY1, EPB41L2, NECAP1, TRAK1, ATP1B2, NRXN2, DNAJC6, DYNC2I1, PLEKHM3, DPYSL4, DSCAML1, CNST,
COX20, EGFL6, CREBRF, GGPS1, PCBP3, ZBTB34, TRAJ14, STK35, PPFIA2, MAP7, RTN4RL1, BRAF, FRMPD2, JMJD6, GABARAPL1, TUB, KCNH2, PKP1, ADCY5, JPH3, NDNF, OXR1, ATP6V1B2, RLF, GUCA1C,
SLC17A7, GPBP1, GPR137B, GAD1, TTC3P1, ESRRG, LHFPL3, ABHD10, CWF19L2, FBXO21, DOC2B, MAP2, PSD, DTNBP1, CDS1, CYB5D1, GPR155, VPS37A, SUSD4, VAMP2, TCEAL5, TULP1, DARS1, EZH1, SNCB,
TMEM132C, DENND5B, LRRC4C, BHLHE41, GABRG2, TRNP1, TOMM70, LRIT2, UBL3, EIF4E1B, SLCO1C1, PHYH, RCAN2, ANKS1A, GLB1L2, EPB41, PCDHAC2, HPCAL4, MAP3K13, AMIGO1, FAM89A, FRMPD2B, HS3ST3B1, NPPC, RP5-860F19.8,
LEMD3, SYNJ1, LPCAT1, ZC3H6, RP11-655M14.4, COX7A1, COXFA4L2, FAM231B, SAMD8, NRL, CAMK2D, GPRASP1, DOK5, FAM8A1, PAIP2, JAM3, SYT14P1, TRBV26OR9-2, ANKRD17, CILK1, LAMP5, TCERG1L, PDE6C, GABRB3, MOAP1,
GPATCH11, NDFIP1, SLITRK2, SCAMP5, PDZD2, CNTNAP2, POC5, CAMK1D, NTNG2, RP11-734C14.2, RNF157, EPS15, GRAMD1B, DHPS, CDK20, LONRF2, WNT6, NOL4L, DUSP8, FAM76A, ABLIM1, PACSIN1, MYL4, VDAC1, SGIP1,
IQSEC1, TOGARAM1, RBM18, LRRC37BP1, DNM1, CFC1, DYM, PPM1E, MXRA7, ANKRD33B, TMEM108, KDF1, ISCA1, KLHDC2, FEV, COA5, MARCHF9, GET1, USP2, CCDC136, ERCC5, ARID3B, LSM14A, PRKACB, DRD2
